GO term: multicellular organismal locomotion
Species: Bos taurus
Database: Gene Ontology annotations
Description: Locomotion in a multicellular organism, i.e. self-propelled movement of a multicellular organism from one location to another.
Identifier: GO:0071965
Parent terms: is a locomotion; is a multicellular organismal movement
Aspect: biological process
Evidence codes: IEA electronic annotation

Genes annotated directly (1):
- NPPC (natriuretic peptide C): involved in, IEA
